Gene list: cercarial dermatitis
Species: Homo sapiens
Database: Harmonizome dataset DISEASES Text-mining Gene-Disease Association Evidence Scores
Description: A schistosomiasis that is a short-term, cutaneous inflammatory response associated with penetration of the skin by cercariae of bird schistosome, Austrobilharzia variglandis. The disease has_symptom skin reddening, has_symptom skin itching, in the water or immediately after emerging and has_symptom itchy, raised papules, occur within hours of infection. (Human Disease Ontology, DOID_11302)
Set type: disease
Association: gene-disease associations from automated text-mining of biomedical literature
Measurement: association by text-mining

Genes (8):
MT-ATP8, CTSS, WAPL, BATF2, LAP3, CTSB, IL1B, CD4
